# POU4F1

Organism: Homo sapiens
Source: Harmonizome dataset JASPAR Predicted Human Transcription Factor Targets 2025
Set type: transcription factor
Association: target gene-transcription factor associations predicted using known transcription factor binding site motifs
Measurement: association by computational motif search

POU class 4 homeobox 1. This gene encodes a member of the POU-IV class of neural transcription factors. This protein is expressed in a subset of retinal ganglion cells and may be involved in the developing sensory nervous system. This protein may also promote the growth of cervical tumors. A translocation of this gene is associated with some adult acute myeloid leukemias. [provided by RefSeq, Mar 2012] (NCBI Entrez Gene Database, 5457)

Genes (2500):
AKAP17A, CST8, DCDC2, TMEM225B, API5, ITGA10, H4C15, OR8H2, ABCA10, GUCY2D, CRLF2, GSTA5, OR4S1, H3C7, DDI2, BUB1B-PAK6, OR11H4, UGT2B10, GMNC, OR8U1, TMPRSS15, TFEC, VN1R5, GOLGA8T, GOLGA8H,
PPP4R4, MTO1, DHRS9, FUNDC2, OR4K5, MEP1A, FCRLB, CEP97, UBE2E3, OR8J3, WDR76, CGAS, GOLGA8J, OR4N5, GALNTL5, OR2G3, AKR1C1, HTR1F, GIMD1, TTC1, SLC25A46, OR2L2, IL36RN, TLCD3B, AGTR2,
CXCL10, LYZL1, IFNG, GPR22, ANXA10, CACNG8, OR2L5, CAPNS2, LIPH, KLHL41, OR2AK2, IFNA8, CLDN10, RFC3, PLSCR5, SLCO1B1, OPN3, CDC73, SLC5A12, SLC26A7, MYOZ2, ATP5MGL, TERF2, MRPL37, NT5C1B-RDH14,
ODAM, PIK3C2G, KLRC4-KLRK1, SLU7, ZNF430, ASB17, GPR65, MFAP1, CD160, GOLGA8N, GPR52, IGFL4, ERICH2, CLEC17A, CXXC4, DRC2, OR4C15, OR51A7, APOOL, CCDC172, RB1CC1, FPGT-TNNI3K, PMEL, GLYAT, FGB,
EYA4, CYLC1, PCDHA3, GJA9, ZSCAN9, DSCAM, PCDHGA7, MYRFL, RPGRIP1, CCDC54, HEBP2, OR4C16, OR8B12, DNAJC12, IL17F, PNKD, SPINT4, OR2L3, KLRC1, SLCO1B3-SLCO1B7, OR8H1, MFN1, SMIM18, H2BC4, OR11H7,
POSTN, UGT2B4, IFNA21, RPA3, TRIM49D2, CPA4, IFNA1, CPNE2, F13B, EIF4EBP2, PCDHGA9, SPATS2L, GABRA1, ACSM3, CDK1, ANO3, TRIM15, PELI2, MBNL2, SPX, ZNF536, MLST8, MCTS1, XPOT, SLCO1B3,
DEFB114, COBLL1, LURAP1L, KIF3B, CARD6, PCDHA2, CA1, EFCAB3, OR2T5, CEP290, ZBBX, LRRN3, OR4P4, KYNU, IQCJ, CPB2, HTATIP2, RGS21, SOSTDC1, LOC100996750, GALNTL6, AMY2B, CD163, PRR23D2, OR4C11,
CDH19, OR4K2, PFAS, SELENOI, LIPF, OR56B1, OR51L1, ANXA9, IFNE, LGSN, TNIP3, ADH7, CR2, SPDYA, SPDYE8, ABCA9, TCTN2, CHMP7, TTC36, UGT2A1, SMG8, CAVIN4, EYS, COPS2, BAALC,
LY6G6F, OR4K1, SLC39A13-AS1, CRB1, RGS18, CR1L, FSTL5, TMEM17, ROS1, ACSM2A, OR8H3, GRID2, WFDC10A, CLDN23, ANGPTL3, PKD1L2, FGF12, GARIN1B, KNL1, OPN5, VPS72, SDHAF1, DHRS2, SPTA1, HEPH,
DEFB112, ST3GAL4, MMP12, PYROXD1, ADPRH, OR4C6, KAT14, CPHXL2, OR5D18, ARHGEF18, CD163L1, EMB, MRPS30, PCDHB6, TRPA1, OR2K2, TAAR9, KRT24, CUBN, TECRL, TENT2, TSHB, IFNA7, MUC4, GOLGA8B,
TM4SF5, SPATA9, OTX2, MYH4, PXYLP1, AGR3, DLC1, MCCC2, MYH8, IFNA13, DMRTA1, TMPRSS11B, NLRP2B, VTA1, SPINK14, FMC1-LUC7L2, SPMIP10, SELENOP, PTRH2, COL28A1, CHRM5, OR5T2, OR7D4, STXBP3, OR52K1,
OR2T10, NAALADL2, RNASE9, EPGN, OR4M2B, DDX18, RNLS, PCNX4, GPR141, DEFB113, OR5T1, AFM, OR5L2, CYLC2, OR4Q2, P2RY10, OR6K3, OR4K14, SCHIP1, OR11H1, OR11H12, ARL13A, MYPN, TUSC3, TEX13D,
RBM44, ANKRD30B, H2AC11, UGT2A2, BPNT1, MBOAT4, ARHGAP33, COPS5, IRAK1BP1, GYPE, ARSG, NPVF, DOT1L, N4BP1, LONP2, OR6C3, CFH, ULBP2, KIFAP3, TCEAL1, COQ10A, DUS2, OR10AG1, RADX, ZBTB40,
RAB6C, TCEAL4, ZNG1E, CCDC152, LINC02762, CLCA1, NFKBIZ, USH2A, GOLGA8Q, KMO, ZNF879, BMPER, GBA3, BCKDK, TMIGD3, CYP4X1, ABCA8, TMPRSS11F, NR5A2, OR6Y1, DSG4, PGBD1, RAB34, OR6F1, FMO4,
OR51F2, OR2T33, CSN1S1, PCDHA6, YIPF4, REG4, TRIM64, HEPACAM2, HNRNPA1L3, BMP4, LINC02893, IFNA2, AKR1E2, SMR3B, ZNF587, RGS1, AREG, UBN2, OR1J2, OR4F15, OR2A2, LUM, KCNJ2, OMG, OR56B4,
APOBEC1, ZC3HAV1, OR6C6, DEFB131B, AKR1C4, OR52J3, PRKG2, SMYD1, IBSP, OR6N2, GNG11, IFNA16, OR9I1, SLC3A1, ST6GALNAC5, ALOX15B, TRIM13, FKBP7, DUSP19, RGL4, CD200R1, PCDHA8, MYL1, CYB5R2, LECT2,
IL26, ADH1A, VN1R2, GOLGA8F, GOLGA6D, GOLGA6C, GOLGA6B, LRIT3, CREB5, CPA2, TULP2, ADGRL2, GOLGA8S, DOP1A, DMAC1, ALDH8A1, OR52D1, VAPB, ASB14, SLC22A5, SH3YL1, NAB1, USP25, SLC25A21, ZNF317,
GALNT3, ANGPTL1, HSFY1, PABPC3, GRIA1, PCDHGB5, CLEC2D, ZNF345, RXFP2, DEFB127, SKAP2, PLAAT1, ICOS, AMPD1, KDM4F, ZYG11A, AGO3, SSB, RPA4, ITGB5, CD46, TRIB3, KLF7, SLC15A5, WFDC11,
OR10H4, PCDHB14, SNX24, ASB11, TRAPPC3L, KRTAP15-1, GNG2, RABGAP1, SLC22A9, DYNAP, CLEC4G, PCDHA9, UBAP1L, PAPOLG, DAG1, FBN2, SERPINI2, NGLY1, ZRANB1, TAS2R10, OR4F17, EXOC4, PTTG1, FAM153A, FRMD6,
SSBP1, ARL8B, OR51A4, OR5D13, SRPK2, TMEM212, OR5B3, TRIM51G, TTPAL, CTR9, FRS2, VAMP7, OR4L1, OR2G6, ZFP69, MACF1, OTOG, PP2D1, POLR3F, COMMD3-BMI1, BTNL2, SLC26A3, PPP1R15A, DRICH1, HTR3E,
LIPI, OR6C2, PARP15, ANKRD42-DT, MRPL54, LRRC70, MAGED2, OOSP4A, GDA, TDRD7, CDH18, SMARCAD1, EIF2S3B, FUT2, TECTB, STRIT1, FBXO28, KIFC3, MED21, DNM1L, PPIG, NPIPA5, CDC42SE2, SNRNP35, CFHR4,
DEFB131A, WNT16, CCR2, SNX12, SMIM10, OR3A1, ZNF66, REG1A, ZNF554, SNRNP48, RIPOR1, DEFB134, GNAT3, OR5D16, LRRC31, VSIG2, KRT23, MGP, LIPJ, XCL2, CD200R1L, OR4B1, ZNF614, IFNW1, NECAP1,
IFNA14, MEF2C, KERA, SLF1, TMPRSS11D, DEFB126, ANXA13, ARL4D, GLB1L3, HSFY2, OTUB2, ACKR4, POLR3B, KCNMB3, PGAP1, OR2L8, KRT12, GIMAP2, RPL23A, MNDA, SLC18A1, MACIR, OR4C45, IGSF6, RRAGB,
ZNF585A, FABP2, COQ7, TAAR8, CCDC126, RRH, UBR3, ROCK2, RINT1, CFHR3, ACTL8, UGT2A3, SLC44A5, EIF5AL1, ATP6AP2, BCL2A1, EPYC, STK11IP, LY6S-AS1, ACER3, CALHM4, OR10A5, TEX46, CRNKL1, OR1R1,
ENTREP1, KRTAP13-3, BZW1, OR5P3, AK4, OR10G7, OR5K4, PMPCB, COL14A1, OSTN, ZNF675, SULT1B1, SOD3, OR8I2, CFI, CDH10, FANCD2, GCG, OR8J1, MAP3K19, BCO2, UGT2B28, NUBPL, IFNA17, OR52I1,
AGTR1, GYG2, CRISPLD1, CLDN6, TNFSF8, DGKB, ZEB1, MGAT4C, CCDC81, PNLIPRP3, GABRR3, SLC25A48, PSMA6, MEI4, CA3, PTPRU, SLC38A6, OR10C1, H2BC9, ZFAND2B, GLMN, ACE2, OR2T3, PLSCR2, FOXC2,
PRRC2C, IFNA5, NELL2, TRIM22, MAGEB1, TXLNB, TMPRSS11A, IL10RB, MUC19, DDX53, TCHHL1, MGA, PORCN, BMX, CD83, OR4K17, PCDHA5, SULT1E1, OR51B4, DYNLT5, ZKSCAN3, DRC1, HTR3A, BDH1, GOLGA6L22,
GOLGA6L25, FAM151B, SGCD, MYOM1, COL19A1, OR6C68, CYP2C9, ZNF283, TAFA4, TMEM52B, VCX, OR52A5, PLPP6, CLSTN3, DEFB107B, PCDHGB1, ATG4C, CLRN3, SLC44A2, TMPRSS11E, DACT1, ARID1B, ANK2, CTSC, ZNF311,
OSTC, GZMK, AP1AR, ZNF765, SHOC2, ZNF705A, OR5L1, DCAF8L2, LRRC69, TNFRSF19, SOCS4, SEC23A, OR14C36, SGCG, NTS, NPL, CD53, KRTAP27-1, OR8U3, RASSF9, PTPRQ, GRXCR1, SEC24B, DAPL1, OR5M1,
MUC7, EMC1, CHST7, NDUFS4, DEPTOR, PCDHA11, DTWD1, FAM227B, CDC14A, OR10G3, NIPAL3, ARHGAP11B, ZNF160, SNRPN, ACMSD, JAK2, LSM6, OR2A7, OMD, EFCAB13, GNAO1, TSPAN19, NIPSNAP3A, LY96, CRLS1,
PRPS1L1, TXNDC9, NBPF19, ADCK1, CLDN12, PRAMEF20, SERF1A, SERF1B, MRLN, UTP20, NBDY, COMMD3, ZNF251, MGAT4A, MYC, TJAP1, TMLHE, DYNC2LI1, KLHL6, DEFB125, LPL, SLC22A10, RPL11, SMIM30, HAO1,
PLN, CBLN2, ZNF486, RBM14-RBM4, DSG3, KLB, ST6GALNAC3, BRMS1L, C1D, HSD17B6, TRAT1, EFCAB8, TMEM98, RNF114, ANKRD33, ZNF880, EXT2, RECK, SULT1C3, SPMIP7, LRRC39, TM6SF1, OR7A5, OR7C1, PDE6H,
PCDHGA3, HTR3B, IL12RB2, TRUB1, BABAM2, ABCB1, SLC34A2, TCEAL2, DEFA5, LSG1, DYTN, FAM240B, CNTNAP4, KGD4, OR52E1, OR6K6, SEC23B, TRPS1, CD226, GBP2, OR10H2, APBB1IP, GNL2, TRIP4, PCLAF,
CPAMD8, SBDS, IMPG1, SLITRK6, GHRHR, OR14J1, DTX2, ADH1B, ITFG1, STAB2, SMUG1, DNAJC18, ANKRD37, ZEB2, PRDM7, UBQLNL, INSL5, TM4SF20, CXCL9, SSU72L5, ZFX, DNAL1, RPGRIP1L, NANS, ZBTB33,
ITGAX, PDE11A, SERTM2, PACRGL, OR5AL1, PRNP, MARCKS, ANKS1A, TAF11, PIK3CG, GRIA4, TRO, IDO2, GPRC6A, PDE4DIP, FAM8A1, NLRP11, KDM1A, TMEM150B, HAUS6, ARTN, ATP1B3, FAR1, EXOSC3, PLCB1,
MMP10, RIOK1, PITRM1, RFLNB, IPO5, PDHA2, COPS3, RBMXL2, EVI5, SPMIP11, ZPBP, PRKAR1A, KRT28, TRMT11, MPZ, VGLL1, NCOA7, NLRP8, ZNF24, TPD52L1, ZC2HC1B, ZBTB10, BAAT, RBAK-RBAKDN, MMEL1,
BNIP3L, LMOD2, GPR171, MSR1, OR13C5, TRIM39-RPP21, SERPINB3, POLR1A, SLC22A13, ARID5B, SP140, MRPL50, OR4C46, IL21, OR4Q3, TMEM86A, TMEM207, IL33, OR2T4, HEMK2, ST8SIA1, TAAR2, LIMS1, L3MBTL1, RAD54L,
OR9H1, TM9SF4, RERG, OR13D1, ITPRIPL1, CNNM1, ARL14EPL, DKK2, GPR15, DYNC1I2, TECTA, CDKAL1, F8, MISP3, SFRP4, PGLYRP2, NOX1, DNM3, MRPL47, NDUFB5, CD3E, SPRYD4, IFNA4, GUCY1A1, GTF3C6,
TMEM191B, SLC2A2, CLEC7A, FNDC9, RFTN2, PCDHB12, NUP205, KRTAP19-6, MAGEB10, CAPN7, SGF29, SMARCA4, PLPPR2, RNASEL, OR52K2, TRMT5, MAP3K4, SEPTIN14, GNRHR, DRD3, LRTM3, IL6, P2RY12, KRTAP6-3, DCLRE1B,
COLEC10, TASL, SRI, ZNF397, KCNJ13, TNFSF18, ZNF670, ABCC11, NRBP1, DEFB109B, CTSV, OR1C1, TRIM55, MALRD1, PIAS4, HNRNPCL4, PFKM, NOBOX, PCDHGA10, LRFN3, KRTAP9-4, EHHADH, KIF20B, OR10G8, PHF20L1,
OR6C76, UHMK1, EBLN2, ZNF107, RTP1, VCX3B, MACC1, HLA-DQB2, PRAMEF33, NLRP12, TSR2, KRCC1, OR1J4, PCDHGA5, MYH13, HSFX3, CCL26, KRTAP20-2, NPIPB3, NPIPB4, CMC2, MAGED1, SLCO1C1, ZNF18, ATG10,
CLRN1, PDPN, LYPD5, AKR1C8, NME9, CDK15, NKAPD1, LPA, JCHAIN, TMT1A, PBX1, KIF5A, SLC38A1, POLR2K, PIN4, COG6, PCDHB3, OR13C2, NPIPB6, CRISP3, TRIM43, G6PC2, UBTFL1, OR8D4, SHQ1,
SPINK5, DDX60L, ABCG1, CSRP1, KLKB1, OR5T3, CNKSR2, OR5D14, GCM1, C8A, WDR19, MROH9, CCDC7, ABCC2, UNC13C, ZDHHC2, SGPP2, OR2D3, PLA2G4A, ABRAXAS1, MARCHF7, SRSF8, SPATS2, ZNF770, SRD5A3,
LUC7L2, GMNN, OR4S2, KLRF1, SPDYE3, OR2F1, HLA-G, PSMC2, KRTAP6-1, CATSPERB, KRTAP9-1, OR5D3, FCRL5, FOXR1, TIPARP, KLRC4, JAM3, RAB40AL, KIAA0408, OR13C9, TEX47, KRTAP21-3, MSANTD3, RNF141, CYP3A7-CYP3A51P,
COPS4, FHIP2A, BRINP2, P2RY8, UBE2NL, FGFBP2, NSG2, ERCC6L2, SPATA7, UQCRC2, FNDC7, TMED9, SERPINB10, GPAT4, NUBP2, F11R, OR2L13, DMTF1, TFAP2D, PPDPFL, DEUP1, OR4K15, OR4K13, PCDHA10, AMELX,
HSD3B2, SPINK4, AQP8, CDH12, BBX, PCDHB7, ASCL3, PTPMT1, TMC5, HNRNPA1L2, CASP8, SERPINB13, RDH12, GSTA4, RASGRP3, LRP12, PKD2L2, LRRIQ1, PPIL1, OR10G9, PCYOX1, CMC4, TEX36, OR1I1, PPARGC1A,
NLRP7, LEUTX, SH3BGRL, ABCB4, PRSS38, OR4M1, UBE2A, IGIP, NOX4, METAP2, GPR82, BCAS3, OR6C65, MYZAP, ZFYVE16, PTGFR, ZNF451, TASOR2, PNRC2, HIVEP2, FAAH2, IFT81, TH, SUCNR1, ABCA6,
AZIN1, ASB9, GYPB, MAPRE2, PSMC1, NEBL, XIRP2, OR6N1, RYR1, CIITA, KCNH5, OLR1, TAS2R39, GARIN2, CHD1L, MYH10, SUN5, AAR2, AMBP, CCDC70, GRWD1, RPN2, PLCD4, RTP5, SMCO1,
PPP1CB, ASIC2, USP43, LRRTM3, GALNT5, MPV17L, PCDHB5, CCDC83, GTPBP1, ZNF92, ANAPC16, TMEM178A, METTL21C, ARMCX3, CSDE1, EIF3C, RALGPS2, RPS24, STX11, CNEP1R1, GP2, DPPA2, ATF7IP, DSPP, COX7A2,
ARMH3, LRRC28, VDAC2, ZNF114, ID4, TMEM71, ZAR1, PM20D2, PCDHB16, SEC11C, IST1, WDR17, UBE4A, INSIG2, CAMK4, IL20RB, PITPNC1, MYL7, KRTAP1-3, INTS6L, KRTAP20-4, KRTAP19-2, ARG2, SMC5, RTN4IP1,
DAPK1, PCBP2, GRAMD2B, CNN2, KANSL1, PLPPR5, IFNL1, ALG10B, OTOGL, OR12D3, XPR1, HECA, BICRA, EPHX4, TM4SF4, SF3B2, CER1, GZMH, HTN1, NNT, VRK1, RNF212B, SLC6A2, GABRG1, CCDC169-SOHLH2,
ZNF90, CDC5L, ECSIT, NFKB2, BCHE, NLRP4, IGF1, RPL4, PLS1, ARHGEF7, CAP1, RBM28, SLC25A26, PCDHGA2, HSCB, SNRNP70, RPS6KA6, ENTHD1, OXSM, KLHL4, OR51E2, OR51C1, ARHGEF33, CTAGE8, IYD,
STAT4, NICN1, MSTN, GSTO1, LAMP5, LMNTD1, GLRA2, LYRM9, WDPCP, ABCB5, TCEAL6, TLR4, ATP6V1G3, SLC16A9, ZFAND3, HOOK3, RASSF6, SH3BP5, H2BW2, RNF19A, OOSP2, PRKD1, TSFM, SPATA18, KLHL15,
UTP14A, KCTD20, FCRL4, ZNF484, CELF5, EIF4H, SERPINB4, SOX17, SPDYE13, OR6A2, SLC17A4, LALBA, KRTAP4-5, ERVV-2, ATP6V1E1, ABHD5, FABP9, SLC35F3, LAIR2, OR10A4, ARIH1, OR2T8, GAD1, NMUR2, CRYBA1,
INPP1, FKBP1C, PDCL3, ANKRD53, SNX7, C1QB, ZDHHC22, OR5J2, TMPRSS4, NR2F2, YY2, XAGE2, SGK3, SPACA3, TLL1, CDRT4, OR5H1, DUXB, ASAH2B, OR2B6, SORBS2, RIN2, ZNG1B, FASLG, KDM3A,
IFNA10, TRAM1L1, NIPAL4, CCDC91, ABCB11, OR7C2, DUSP12, NREP, IVD, OR13G1, MYO16, UTS2, PDE6C, PARP4, CFAP47, VWA2, BPIFC, TRPC1, SLC5A7, L3MBTL3, HSD17B13, CALHM5, BCO1, PLA1A, RNF180,
CADPS, CACNB3, CHAMP1, SDC2, IL9, ZNF2, GAPT, SMR3A, TRAF1, TMC2, MTRFR, PEX11G, SPAG1, A4GNT, REM1, BIRC5, ZNF431, LMO3, PNLIP, NECTIN4, AKAP12, PHKA1, OR9G4, GOLGA6L9, NYAP2,
ZNF257, SLTM, MIX23, TPH2, NPR1, TCN1, CACNA1D, KLF5, GRM3, PCDHB8, WDR26, CASR, ABCE1, PCDHB15, CYP2C19, ADAM22, KRTAP19-3, RHOB, FGA, ZNF189, MEI1, NOX3, RNASE7, NXNL2, ERCC1,
KRTAP20-1, LEMD3, OR1L8, IQCJ-SCHIP1, POU2AF2, PCDHA13, TRIM24, FOXD4L5, YJU2, S1PR1, MAPK6, RAB9B, KRTAP4-3, CCDC178, BZW2, IFT43, LDHD, ZBED11, SLC6A7, GOLGA7B, TRAFD1, KRTAP9-8, SSU72L6, ZNF85, TAFA2,
CAPN2, OCRL, PCDHB10, EXOC3L1, ATP11C, AKAP14, MRPS35, CARHSP1, SEMA3A, NEUROD4, RMDN1, OR14L1, DDR1, SHROOM3, TRIM51, ZCCHC13, GLIPR1L1, NDUFA2, KLHL7, DPF2, MAPK15, SMPX, RNF185, RTL8C, PLEKHG2,
CRY2, PDILT, LRRC37A3, PRH2, SIGLECL1, FANCM, OR52P1, FSBP, AADACL2, GFPT1, RAB11A, USP5, ACTL7A, RBMY1D, ZBTB6, FLACC1, SPDYE11, SPDYE17, OR12D1, GPR18, OR5B12, MTMR2, TTC14, CMTR1, EHD2,
CSRNP3, OR10K2, TNFRSF17, CD101, IFIT1, RTL9, KRTAP4-9, ZNF776, CDCA3, RSU1, DYNC2H1, OVCH2, OR9G9, KPNA5, VWC2L, UGCG, RGSL1, FRY, YAE1, TEKT5, OR4E2, KCNJ16, CCDC74A, OR52N4, ZSCAN4,
NACA, UQCRHL, ZFP42, TP63, EGF, RSPH10B2, PCDHB11, PLBD2, AMTN, FYCO1, SLC35A1, ZDHHC23, PCDHA1, KCTD15, PVR, DGUOK, MCU, ERMN, CLCA2, EVI2B, TBR1, MIPEP, EIF3B, INO80B, WASH8P,
UMPS, FDCSP, CA13, HAS2, BRIP1, BDKRB1, BNIP1, SLC39A8, GABRA2, ANKRD36, HFE, SLC26A4, FBXW10, CRIM1, ARHGEF38, HBS1L, OR8K5, PABIR1, SLC4A4, DEFB110, HPS3, CBY3, SCG2, CPHXL, NME1,
CNOT8, HTN3, SLC16A12, OR4A47, TRIM26, LRRC19, SLC28A2, TMEM81, PSPH, NOL11, IFNAR1, HMOX2, ALG14, TYR, OR13C4, GAGE12B, SCML4, PFDN4, FUT8, STRADB, OR51A2, NPIPB11, OR2T12, H3-3A, RMND1,
OS9, NPIPB12, DTNA, SLC35E3, PCDHA12, PRR20G, OR8D1, FGF7, RAP1B, LRRFIP2, VCPKMT, SUB1, GNE, NDNF, UBASH3A, ZNF260, IFI44L, SLC15A2, LRRTM4, ZNG1F, OR10Z1, CBFA2T2, ARHGDIB, OR7E24, STAP1,
MRPL35, FBXW12, PRKAR2B, OR5AS1, ZFHX4, OR2T27, MIURF, OR5K2, PSEN1, FERRY3, OR2A14, CYSLTR1, PRKAB1, EZHIP, SLC12A5, RNF125, ATP7A, PGK1, PLGLB1, HYAL4, OTOL1, TAX1BP1, RHOXF2, MON1B, COL4A6,
STOML3, RAB33B, EHF, JAKMIP2, MTX2, TMED7-TICAM2, ST3GAL5, KRTAP3-1, PLIN4, ZIM3, DRC8, PIAS2, DTHD1, FKTN, FFAR4, ZNF133, KRT20, POLR1B, JADE1, MNAT1, POLR3G, LNC-LBCS, DAPK2, MYH1, SLC40A1,
PPIAL4E, CEP128, MRO, KCTD6, OR8G3, OR1L3, WFDC8, NANOGNB, PI3, MDFIC, PSMG4, CLDN20, ZNF716, SLITRK5, KRTAP19-1, MRPL15, TARP, CTXN3, SOD1, VHL, OR5V1, UNC45B, GOLPH3L, INVS, TNFSF13B,
ZFP2, CEACAM21, UQCC1, SPART, SPATA31G1, PPP1R21, HMGN5, RBM11, PGC, TXLNA, CTNNBL1, RPTOR, AFF3, DHDH, CHIC1, DNAJC8, ARHGEF6, THSD1, ARHGAP11A-SCG5, SLC39A14, OR51T1, SLC25A38, SLC25A15, PKN2, GABRR2,
ATPAF1, INTS8, MOV10, PTPN22, MAGEA8, TRHDE, CP, MYLK4, DMXL1, GUCA1ANB-GUCA1A, FAM20B, ITGAM, CLEC6A, OR4N4, OR4N4C, SERPINB8, EEIG2, ASL, TMEM139, ATXN7L3B, TPM4, GPR160, SYT1, CYBB, CFAP299,
AIMP1, TOGARAM2, PLAAT3, HSD17B12, HCRTR1, OPRM1, GPR34, FIG4, TTC21B, TEX50, AP2B1, RCBTB2, GJA8, FAM90A10, FAM90A19, ZNF500, DIO2, THG1L, C4BPA, ZFY, CCNDBP1, ZC3H11C, EHD4, NEIL3, PDP2,
BAZ1A, PCCB, NXT2, OR2M5, PRAMEF14, PPP1R16B, CDC42BPA, INPPL1, LACTB2, EP300, MSH5, EXOC1, SLC30A6, STAM, TTC23L, FBF1, BBOX1, GPR88, GPR174, TAL2, NUTM2G, MIGA1, FMO5, MDFI, APOH,
ICE1, PMF1-BGLAP, OR6C75, OR8K3, ECRG4, GFRAL, MED9, PLAC9, NF1, KCTD5, ISG20, CYP4Z1, ATXN7, ZNF718, TOP2A, SYNGR1, DISP1, ELMOD3, SIAE, PRRX2, DAZL, TEK, KRTAP4-1, SCYGR3, HOXD11,
PLA2G4E, OR51F1, SLAMF6, DHX30, SERPINA2, AKR1B10, MIOS, MUC15, UGT1A3, BMP10, ZNF208, FRRS1, TAAR1, HJV, CD86, HRNR, SCG5, TATDN3, SLC25A23, PRAMEF13, ALG13, SSU72L3, RPL10L, NKAPL, KLRC2,
SAMD9, HYLS1, SUMO4, CLEC12B, OR10A7, NCF2, IL34, DNAI7, RBM7, ZFP62, BRPF3, ECM1, RTN3, HERC5, COX11, STXBP4, HERC3, IFNB1, CXCR1, TTC23, KRTAP6-2, OR5B17, TMED7, PHYHD1, GTF2H2C,
OOSP4B, CFAP91, DDX20, SIN3B, TAF1, KRTAP19-5, SAP30BP, RECQL5, RAB40A, MLANA, HOXA2, PEX19, RGPD4, FAM32A, KRT10, PLCL1, SLC22A1, CRISP2, TMED3, FKBP14, GALNT1, RNF169, ATMIN, PYHIN1, NXPE3,
UCHL3, COMMD6, CENPI, TOM1L1, PFKP, PPP1R42, SLC22A8, SMPDL3B, EIF4A2, OR2W3, ZNF157, TAGLN3, RTF2, TEX15, USP20, MICAL2, PXT1, C1GALT1C1, TSPAN33, ZNF222, TMEM106A, IL15, TRIML2, POFUT4, LRRC61,
ZNF558, MBD3L1, KCNF1, DDX3Y, QRSL1, NPPC, MRAP, SLC13A1, KRTAP23-1, B3GNT6, TNKS, SYVN1, VEPH1, DDX56, SET, PLP1, CCDC73, MREG, SLC13A2, RAB30, ZFP30, ASB15, TAS2R42, ITGBL1, ADAM21,
COX16, SYNJ2BP, SYNJ2BP-COX16, MTFMT, HVCN1, CCL18, CHAF1B, FGFBP1, FOSB, IL9R, PABPC5, HADHB, RNF133, AFTPH, EHD3, CAPN14, EPHA3, FOXO4, FKBPL, MCMDC2, C1QBP, HM13, GULP1, CD1E, IARS1,
GTF2I, DEFB106A, IZUMO2, SPMIP3, DMRTB1, LYPD6, UBN1, ACTN4, AGFG2, ACBD5, SERPINA9, NUDT15, SUCLA2, HMBOX1, INTS9, TTLL3, MT1HL1, AGFG1, SLC2A9, HLA-DRA, ZNF334, SLC6A4, THRSP, IL18RAP, KRTAP25-1,
KRTAP3-2, CDKL4, CPE, SEC24A, TMEM156, UQCRC1, MYRIP, AEN, CD40LG, WWTR1, JPT2, RPAIN, HOXC4, ZNF681, OR2H2, EXO5, RTCA, C1GALT1C1L, GYG1, OR4D10, ZNF93, CLCA4, FPR2, IGSF9, CHGA,
ASDURF, TSACC, LRRC72, GMEB1, ETFRF1, SLC19A1, PGCKA1, HMGCLL1, DNAH11, SPZ1, TOX4, RNASE11, MRPL40, C1QTNF9, SLC6A16, NAPG, FLG2, DEFB104B, THEMIS, SPATA21, NUDT7, TMEM244, SLC25A36, DYRK1A, KRTAP2-3,
ZRSR2, C1QTNF1, TLR10, TIMP1, PIBF1, LCT, OR9K2, SEC14L2, NUF2, RNF182, SLC25A31, SMIM17, MRNIP, VPS25, LCE1F, ALAD, HOXA5, CRACD, GPATCH2L, ACSS3, ZNF491, ADD3, KRT77, PALLD, IRAK2,
CCM2L, PRAMEF15, PRAMEF5, SLC2A3, NPM2, SLC5A10, SRP9, PPM1B, ODF2, ZNF224, ALDH3A2, TBC1D23, RTBDN, TGFBR2, TAF2, ZNF514, CALHM6, PRDM9, GOLGA6L4, OR2Y1, CELA2B, MFAP3L, DNASE1L3, GARIN4, OR5AR1,
NLGN1, CASP5, TMEM191C, KRTAP10-11, CABIN1, LDHAL6A, SH3RF2, RPS26, LDHA, NASP, NDRG4, MARVELD2, CCDC61, MRPS9, SPINK1, OR2T1, TNFSF13, ZNF729, TPCN1, DRC10, MED6, ARK2C, FBXO34, SPEF2, ZNF331,
SLC61A1, MMP13, GCNT3, EYA1, NDUFV2, KRTAP2-2, UBQLN2, FHL5, TBX5, SLC9A4, GORASP2, ALLC, OR1A2, RGS9BP, OR8S1, STX8, CFAP52, KIR2DL4, SNIP1, OR5W2, ZNF426, CUTC, KRTAP7-1, OR4A5, OR2J2,
VEGFD, TRPC6, ATP2C1, LARP7, SCN2A, SINHCAF, SLC17A1, ARMCX5-GPRASP2, HLA-E, VKORC1L1, ABHD10, RPP14, HTD2, FBXL5, RBMY1E, MYH7B, MRPS17, DYNC1I1, ITPRID1, SLAMF7, GEMIN2, RBM27, DUT, CARD8, CMSS1,
DNAAF19, CA9, CLPSL2, PYDC2, ZNF227, MS4A2, TLR7, INPP4A, COPS8, OR8G5, CCDC22, TMPRSS2, KLF9, PCDHA4, SLC7A9, PCDHGB7, RGMB, IL17B, CHAC1, PRCP, OR2A25, SERPINE3, FKBP3, IGSF10, CHRNA1,
TCERG1, PDHX, RNFT1, SNTG1, GRHPR, JCAD, COA4, PAAF1, OR4A16, CD300E, TTLL4, ING4, NT5DC1, P2RX2, MGAM2, TRIM2, LRRK2, CTIF, OR2J3, OR5M3, MYH15, ABRACL, LETM2, TM4SF1, RAB14,
CR1, ENPEP, ABT1, NLRP10, TNFRSF1B, EEF1B2, NDUFS1, SLC8A1, ARF1, PSMB9, SELENOT, M6PR, RSL24D1, SCAND1, ERCC6L, GYS2, OR4C3, ADGRF4, OR6C74, PDXDC1, ATAD3C, GAS2L3, HEY2, KCNA10, ST18,
TIPE3, MRTO4, XRN2, HEATR3, GPR85, A1CF, RNF2, RNF7, RPS11, PKD1L3, ETDC, STX19, PPP4R2, OR10T2, SLC25A12, PMS1, PLG, TAS2R1, PRDM1, ARHGEF9, CCN6, CSNK2A2IP, B4GALT3, LIPK, CSF1,
GCNT1, DDX52, BTNL8, PLCL2, TTC8, MARCHF6, ABCG8, ACY1, IGSF1, EIF3F, MORC1, RBM41, NLRC4, ADCYAP1, FAM170B, RGPD1, MTRF1L, CPNE3, RAG2, MYEOV, DCBLD1, PAGE2, PAGE2B, RNASE12, ZNF778,
SCGB2A2, ZBED1, DHRSX, MRPS27, PTP4A1, USP18, STIL, DAB2, ZNF596, ARL6, OR52A1, TAF1B, GLT6D1, UBXN8, SIGLEC16, XDH, SEC14L3, LY6G6F-LY6G6D, DMAC2, ARRDC3, USP29, AMHR2, CRADD, NPY4R2, ABCC10,
TMC1, OR56B2, SLC14A2, KRTAP1-4, NTNG2, TOR1AIP1, AKR1A1, NCAN, SAMD9L, COL5A2, CHD3, RANBP3L, ZBTB1, KCNN4, RNF215, SMIM47, KLRK1, BMPR1B, SLC35D4, EDN1, LIN37, RPS6KA1, TRIM64C, EFCAB5, HKDC1,
NFKBID, TSLIG3B, FABP4, OR1L4, FOXG1, SPATA4, PPP1R9B, SLC2A11, TSPAN13, CDC14C, ZSCAN26, EHBP1, FAM199X, TVP23C-CDRT4, APOBEC3C, ADAM7, TBC1D8B, HEATR4, ZNF728, ITFG2, FAM13B, CHL1, VPS13A, CXCL13, OPALIN,
C1QTNF7, ARSH, LGALS1, VRK2, RALYL, FOLR3, MRAS, ADGRF1, GOLGA1, TSPAN6, WDR18, WFDC2, BIN3, PLOD3, ACVR1B, EDRF1, OR52I2, NCAM1, LMO7, SLC39A13, ANO5, AARSD1, NFATC4, KRTAP13-1, MOGAT1,
ATF6, MCUB, NAE1, ZNF546, PON2, ZNF215, TSBP1, ECT2L, UGT1A7, CASP10, RBM25, ZNF595, CASQ1, EEF2K, PCDHGA6, UBE4B, ENAM, SMIM40, GPR21, PCDHGA1, PEX7, CLTA, ING3, PYDC5, EPHA7,
SLC11A2, HNRNPA3, BCAS4, UBE2U, MSGN1, IHO1, NFIB, NDUFAF5, MRC1, IRF2-DT, MYT1L, F5, GLYATL1B, CCDC157, SCN3A, CDC42EP3, OR5I1, RUNX2, PZP, SEC24C, ATAD1, ALPK1, USP50, CSTF3, PLEKHG4,
USP26, IFT122, LYZL4, NT5C3A, KIT, GALNT15, ARL17B, LRRC8A, KYAT1, NXF3, POT1, ZNF226, IGBP1, REDIC1, CALCRL, FOLR2, TFB1M, MTCL3, DEGS1, CETN1, AKR1C3, BRIX1, MMRN1, FYRD1, CNKSR1

Link: https://ncbi.nlm.nih.gov/gene/5457
